Organism: Mus musculus
Source: CellMarker 2.0
Tissue: Pancreas
Condition: normal

Marker genes (3):
- Aifm2 (apoptosis-inducing factor, mitochondrion-associated 2): reported as FSP1; review (PMID 31439548)
- Fap (fibroblast activation protein): review (PMID 31439548)
- α-SMA: review (PMID 31439548)

Cell type: Cancer-associated fibroblast, Pancreas
Papers: Meflin-Positive Cancer-Associated Fibroblasts Inhibit Pancreatic Carcinogenesis. Cancer research 2019 (PMID 31439548)
